positive regulation of embryonic development (GO:0040019)
Caenorhabditis elegans, WormEnrichr library GO Biological Process AutoRIF Predicted zscore

Set type: genes predicted for the term from their co-expression with genes already linked to it

Genes (200):
pha-4, gei-4, plx-2, dpy-22, pqn-15, R04E5.8, tol-1, jac-1, K10C3.4, grk-1, ddr-1, bet-1, igcm-3, pac-1, peli-1, ags-3, F52G3.1, scd-1, C05E11.3, F31A3.5, anoh-2, crb-1, arrd-4, goa-1, tres-1,
ebax-1, ceh-27, dip-2, lrch-1, lin-17, F33G12.6, lgl-1, daf-19, nlr-1, alr-1, nsy-1, ceh-58, tcl-2, ttx-1, ddr-2, pqn-80, spc-1, sup-26, grdn-1, F54C8.6, mig-10, rbr-2, F33E2.5, C16H3.3, egl-30,
zfp-1, C17H11.6, dsh-1, magi-1, ceh-6, F53B3.5, ksr-1, unc-73, F14B4.1, daf-1, hmp-1, osg-1, flcn-1, syd-9, bug-1, gogo-1, bet-2, cdc-25.2, efn-4, nhr-20, atf-6, set-16, chd-7, ncx-3, nhl-3,
dct-1, spat-3, pqn-41, cam-1, mbk-2, F20C5.6, sma-9, jmjd-3.1, ten-1, mel-11, lat-1, vab-3, T09B4.5, nhr-4, baz-2, cey-1, hst-3.2, M03D4.4, dpy-27, syd-2, chd-3, syg-2, eya-1, nhr-46, exc-4,
dgn-1, ztf-6, smp-1, pkn-1, ZK484.3, ZK287.1, snx-27, epg-7, hmr-1, sdn-1, F26F12.3, afd-1, cdc-14, cnt-2, cbp-1, agr-1, C35E7.4, unc-84, tbx-2, unc-40, zig-10, C06B8.7, ncam-1, pis-1, mapk-15,
gldi-4, C34F6.9, ttyh-1, din-1, K01A2.3, let-526, scpl-3, lron-11, cls-3, F57A8.1, miz-1, ceh-20, aat-3, pbrm-1, vab-15, gei-8, elks-1, W03G11.4, csk-1, F47G4.4, daf-3, wnk-1, unc-34, tlp-1, Y67D8C.9,
fmil-1, tam-1, vab-1, epc-1, syd-1, C52B9.8, bed-2, hbl-1, C05D9.7, W06H8.6, hpk-1, ptp-3, unc-26, mec-8, zag-1, jmjd-2, let-19, rgs-1, Y43F8C.3, mig-38, kal-1, ced-11, Y64G10A.7, T26C12.3, lin-66,
M02E1.1, coh-1, dlg-1, cfz-2, toca-1, F46H5.4, lin-59, egl-27, mab-20, myrf-2, ldb-1, pros-1, sax-3, F57G12.1, dpy-21, sop-2, sor-1, unc-70, cst-1, K09F5.6, epn-1, sam-10, set-19, madd-2, sup-37
